Organism: Drosophila melanogaster
Source: Alliance of Genome Resources disease annotations
Evidence codes: IEA electronic annotation

Associated genes (1):
- Lon (Lon protease): implicated, CEA (P{GD14030}unspecified) PMID:30374414 | implicated via orthology, IEA based on LONP1 (Hsa)

Disease: CODAS syndrome
A syndrome characterized by developmental delay, and cerebral, ocular, dental, auricular, and skeletal anomalies that has material basis in homozygous or compound heterozygous mutation in LONP1 on 19p13.3.
Identifier: DOID:0111274
Synonyms: cerebral, ocular, dental, auricular, and skeletal anomalies syndrome; cerebral, ocular, dental, auricular, and skeletal syndrome; cerebral, ocular, dental, auricular, skeletal anomalies syndrome; cerebro-oculo-dento-auriculo-skeletal syndrome; LONP1-RELATED CONDITION
Parent terms: is a autosomal recessive disease; is a syndrome; is a osteochondrodysplasia; is a Congenital Hip Dislocation; is a Growth Disorders; is a Eye Abnormalities; is a Craniofacial Abnormalities; is a Tooth Abnormalities
